# Delta24-sterol reductase activity

Organism: Rattus norvegicus
Source: Gene Ontology annotations
Aspect: molecular function
Evidence codes: IEA electronic annotation; ISO sequence orthology

Catalysis of the reaction: NADP+ + 5-alpha-cholest-7-en-3-beta-ol = NADPH + H+ + 5-alpha-cholesta-7,24-dien-3-beta-ol.

Genes annotated directly (1):
- Dhcr24 (24-dehydrocholesterol reductase): enables, IEA; ISO

Identifier: GO:0050614
Synonyms: D24-sterol reductase activity
Parent terms: is a oxidoreductase activity, acting on the CH-CH group of donors, NAD or NADP as acceptor
